# DNA-dependent protein kinase-DNA ligase 4 complex

Organism: Xenopus tropicalis
Source: Gene Ontology annotations
Aspect: cellular component
Evidence codes: IBA biological aspect of ancestor; IEA electronic annotation

A large protein complex which is involved in the repair of DNA double-strand breaks and, in mammals, V(D)J recombination events. It consists of the DNA-dependent protein kinase catalytic subunit (DNA-PKcs), the DNA end-binding heterodimer Ku, the nuclear phosphoprotein XRCC4 or a homolog thereof, and DNA ligase IV.

Genes annotated directly (2):
- xrcc4 (X-ray repair complementing defective repair in Chinese hamster cells 4): part of, IEA; IBA
- lig4 (ligase IV, DNA, ATP-dependent): part of, IBA

Identifier: GO:0005958
Parent terms: is a nonhomologous end joining complex; is a nuclear protein-containing complex
